Organism: Homo sapiens
Source: Harmonizome dataset COMPARTMENTS Text-mining Protein Localization Evidence Scores
Set type: cellular component
Association: protein-cellular component associations from automated text-mining of biomedical literature
Measurement: association by text-mining

Genes (15):
- SMC3 (structural maintenance of chromosomes 3)
- RAD21 (RAD21 cohesin complex component)
- NIPBL (NIPBL cohesin loading factor)
- PIAS2 (protein inhibitor of activated STAT 2)
- SMC1B (structural maintenance of chromosomes 1B)
- SMC1A (structural maintenance of chromosomes 1A)
- STAG3 (STAG3 cohesin complex component)
- ESPL1 (extra spindle pole bodies like 1, separase)
- RNF4 (ring finger protein 4)
- WAPL (WAPL cohesin release factor)
- SGO1 (shugoshin 1)
- GMNN (geminin DNA replication inhibitor)
- MRE11 (MRE11 double strand break repair nuclease)
- PTPA (protein phosphatase 2 phosphatase activator)
- DNAH8 (dynein axonemal heavy chain 8)

Set: cohesin core heterodimer
The core heterodimer of a cohesin complex; a structure required for sister chromatid cohesion in eukaryotes. (Gene Ontology, GO_0008280)
